Organism: Homo sapiens
Source: Harmonizome dataset DISEASES Text-mining Gene-Disease Association Evidence Scores
Set type: disease
Association: gene-disease associations from automated text-mining of biomedical literature
Measurement: association by text-mining

Genes (242):
MUSK TTN CHRNA1 ACHE BCHE RAPSN CD4 LRP4 RYR1 CHRNA4 OMG DOK7 NMT1 KCNA4 TMPO CST7 FOXP3 AIRE CTLA4 CHRNE HLA-DRB1 AKAP12 HLA-A MAG TGFB1
MBP PTPN22 POMC AQP4 CD79A TNFSF13B COLQ MB CD55 ALB IL4 IL2 HMGA2 CD5 HLA-DQA1 HLA-DQA2 CHRNB1 IFNA1 ADRA1D CD86 HLA-C CACNA1S GAD2 CXCR5 SNRNP27
CXCL13 LTA HLA-DPB1 MYH13 CD58 CD80 TNF CTSV HLA-B B3GAT1 CD19 CCL21 DPYSL5 CR1 TNIP1 ARPC5L IL1B CAMP C5AR1 SCGB3A1 CD276 CHRND ARPC5 CD59 RPS13
PRF1 TSPO TRPC3 CD40 HLA-DQB1 MYF6 CNTNAP2 DYNLT1 IL10 ENOX1 CSF2 CHAT NCAM1 CD40LG PRSS16 CASK MOG CD69 TRAC NDUFA5 TNFRSF1B HLA-DQB3 MYOG SNED1 RELB
AGRN INPP5J ICAM1 CYP21A2 LGI1 ADRB2 SYT1 TG CA3 SIGLEC7 VPREB1 HSPG2 PHYH TCHH HLA-E MYOD1 TMX1 STAM GOLIM4 C4A CIC SZRD1 IGHV3-30 GABRB1 OAT
PTPN12 PTPRD IL7R CHRNG AFP AKAP1 PSMA1 NRG4 SIL1 AMPD1 TNFRSF13C C3 CACNA1B IL2RA PIK3C2A PANX2 PGA3 PGA4 BRDT RND1 TSHR CLEC4C IFNB1 GFER WAC
PTPN3 NR3C1 ERC1 PXDN SCO1 NELFCD RBP3 STIM1 CDR2 NRG2 TPM1 TFRC IL6 PTPRC HSPD1 VPS11 NLE1 FCGR2A TUBB2A MBD5 F8 F3 DENND2B MRPS7 CXCR3
CTTN CENPC PTPN11 ALLC ADA MIR185 CNTFR HLA-DRB4 IL18 TNFRSF21 CNTN2 PDP1 KLRB1 CD52 TUBB NFASC GNAT3 SST CCR2 CIITA SRPRA IL17A IGHV3-9 NUMBL MMP3
MAD2L2 THEM4 C5 HCRT SELL IAPP SPTB CLDN5 SUMF2 GRIN2A GALE NCF1C NGF EPHA2 NCF1 NTF3 GPC3 MPZ NHLRC1 PTGDS SNCB CPN1 GYPC NEFH PNMA2
CTSA RRM1 GALC CCR1 CLU ABO CD46 FASLG HPRT1 ARSA PMP22 CBS SLC5A8 BAG6 MTX1 IGLV9-49 BIN3

Gene set: autoimmune disease of the nervous system
